Human hepatitis A virus Hu/Japan/HAJ85-1/1985: curated Gene Ontology annotations
Source: UniProt-GOA
Evidence codes: ISS sequence or structural similarity

host cell cytoplasm (cellular component, GO:0030430)
- A5LGW7 (Genome polyprotein): located in, ISS

host cell cytoplasmic vesicle membrane (cellular component, GO:0044162)
- A5LGW7: located in, ISS

host cell membrane (cellular component, GO:0033644)
- A5LGW7: located in, ISS

host cell mitochondrial outer membrane (cellular component, GO:0044193)
- A5LGW7: located in, ISS

5'-3' RNA polymerase activity (molecular function, GO:0034062)
- A5LGW7: enables, ISS

ribonucleoside triphosphate phosphatase activity (molecular function, GO:0017111)
- A5LGW7: enables, ISS
